Organism: Homo sapiens
Source: DisGeNET, curated associations
Class: Neoplastic Process

Associated genes (38):
- ALK (ALK receptor tyrosine kinase): score 0.50; CGI, CTD; 1 papers
- PTEN (phosphatase and tensin homolog): score 0.42; CGI; 0 papers
- EGFR (epidermal growth factor receptor): score 0.40; CGI; 0 papers
- IDH1 (isocitrate dehydrogenase (NADP(+)) 1): score 0.38; CGI; 0 papers
- BRAF (B-Raf proto-oncogene, serine/threonine kinase): score 0.34; CGI; 0 papers
- CDK4 (cyclin dependent kinase 4): score 0.32; CTD; 1 papers
- SOX2 (SRY-box transcription factor 2): score 0.32; CTD; 1 papers
- CDKN2A (cyclin dependent kinase inhibitor 2A): score 0.31; CTD; 2 papers
- CTNNB1 (catenin beta 1): score 0.31; CGI; 0 papers
- IL2 (interleukin 2): score 0.31; CTD; 1 papers
- VEGFA (vascular endothelial growth factor A): score 0.31; CTD; 1 papers
- SIRT1 (sirtuin 1): score 0.31; CTD; 1 papers
- CCND1 (cyclin D1): score 0.30; CTD; 2 papers
- CYP2C9 (cytochrome P450 family 2 subfamily C member 9): score 0.30; CTD; 1 papers
- DAPK1 (death associated protein kinase 1): score 0.30; CTD; 1 papers
- HRAS (HRas proto-oncogene, GTPase): score 0.30; CTD; 1 papers
- ITGB2 (integrin subunit beta 2): score 0.30; CTD; 1 papers
- MGMT (O-6-methylguanine-DNA methyltransferase): score 0.30; CTD; 1 papers
- PCNA (proliferating cell nuclear antigen): score 0.30; CTD; 1 papers
- PON1 (paraoxonase 1): score 0.30; CTD; 1 papers
- PTCH1 (patched 1): score 0.30; CTD; 1 papers
- RELA (RELA proto-oncogene, NF-kB subunit): score 0.30; CTD; 1 papers
- S100B (S100 calcium binding protein B): score 0.30; CTD; 1 papers
- SMO (smoothened, frizzled class receptor): score 0.30; CTD; 1 papers
- SOD2 (superoxide dismutase 2): score 0.30; CTD; 1 papers
- SPP1 (secreted phosphoprotein 1): score 0.30; CTD; 1 papers
- TGFBR2 (transforming growth factor beta receptor 2): score 0.30; CTD; 1 papers
- TGM2 (transglutaminase 2): score 0.30; CTD; 1 papers
- IQGAP1 (IQ motif containing GTPase activating protein 1): score 0.30; CTD; 1 papers
- YAP1 (Yes1 associated transcriptional regulator): score 0.30; CTD; 1 papers
- IQGAP2 (IQ motif containing GTPase activating protein 2): score 0.30; CTD; 1 papers
- FJX1 (four-jointed box kinase 1): score 0.30; CTD; 1 papers
- EML4 (EMAP like 4): score 0.30; CTD; 1 papers
- DLL1 (delta like canonical Notch ligand 1): score 0.30; CTD; 1 papers
- DTX2 (deltex E3 ubiquitin ligase 2): score 0.30; CTD; 1 papers
- AMOT (angiomotin): score 0.30; CTD; 1 papers
- HES5 (hes family bHLH transcription factor 5): score 0.30; CTD; 1 papers
- NRARP (NOTCH regulated ankyrin repeat protein): score 0.30; CTD; 1 papers

Disease: Malignant neoplasm of brain
UMLS: C0153633
